# sulfate transmembrane transporter activity

Organism: Candida tropicalis MYA-3404
Source: Gene Ontology annotations
Aspect: molecular function
Evidence codes: IEA electronic annotation

Enables the transfer of sulfate ions, SO4(2-), from one side of a membrane to the other.

Genes annotated directly: enables, IEA (4):
- SUL2 (sulfate permease)
- CTRG_00951 (uncharacterized protein)
- CTRG_03723 (uncharacterized protein)
- CTRG_00222 (uncharacterized protein)

Identifier: GO:0015116
Synonyms: sulphate transporter activity
Parent terms: is a sulfur compound transmembrane transporter activity
Child terms with annotated genes: secondary active sulfate transmembrane transporter activity (1)
